integral component of postsynaptic ER membrane
Homo sapiens, SynGO expert annotations, shown on human orthologs

Parent terms: under postsynaptic ER membrane

Genes annotated directly (2):
- CPT1C (carnitine palmitoyltransferase 1C): (Cultured neurons, Over-expression, Antibody, Confocal, Western blot, Biochemical fractionation) PMID 22539351
- FRRS1L (ferric chelate reductase 1 like): (Intact tissue, Antibody, Genetic transformation, Western blot, Biochemical fractionation) PMID 31604597
